Organism: Danio rerio
Source: Alliance of Genome Resources curated wild-type expression (part 1 of 2)
Aspect: zebrafish anatomy

Genes expressed here (474):
- mrps33: (Segmentation:14-19 somites, RNA in situ); (Segmentation:20-25 somites, RNA in situ); 2 more
- vgll4l (vestigial like 4 like): (Pharyngula:Prim-5, RNA in situ) PMID:29454044; (Pharyngula:Prim-5, RNA in situ) PMID:23559552
- atp1a3al: (Segmentation:26+ somites, RNA in situ); (Segmentation:20-25 somites, RNA in situ); 1 more
- im:7159184: (Segmentation:20-25 somites, RNA in situ); (Segmentation:14-19 somites, RNA in situ); 2 more
- ompb: (Segmentation:20-25 somites, RNA in situ); (Segmentation:26+ somites, RNA in situ); 1 more
- dspa: (Pharyngula:Prim-5, RNA in situ); (Segmentation:20-25 somites, RNA in situ); 1 more
- calm1b: (Segmentation:20-25 somites, RNA in situ); (Pharyngula:Prim-5, RNA in situ); 1 more
- tanc2a: (Segmentation:20-25 somites, RNA in situ); (Segmentation:14-19 somites, RNA in situ); 2 more
- sb:cb338: (Segmentation:20-25 somites, RNA in situ); (Segmentation:26+ somites, RNA in situ); 1 more
- fundc1: (Segmentation:26+ somites, RNA in situ); (Segmentation:20-25 somites, RNA in situ); 1 more
- dnase1l4.1: (Segmentation:26+ somites, RNA in situ); (Pharyngula:Prim-5, RNA in situ); 1 more
- atp6v1aa: (Segmentation:20-25 somites, RNA in situ); (Pharyngula:Prim-5, RNA in situ); 2 more
- scg3: (Segmentation:14-19 somites, RNA in situ)
- slc25a51a: (Segmentation:20-25 somites, RNA in situ); (Segmentation:26+ somites, RNA in situ); 1 more
- marveld2b: (Segmentation:20-25 somites, RNA in situ); (Pharyngula:Prim-5, RNA in situ); 2 more
- rab3ip: (Segmentation:14-19 somites, RNA in situ)
- lmo3: (Segmentation:20-25 somites, RNA in situ); (Segmentation:26+ somites, RNA in situ); 1 more
- msi2b: (Pharyngula:Prim-5, RNA in situ) PMID:24420905
- abcc4: (Segmentation:26+ somites, RNA in situ); (Segmentation:20-25 somites, RNA in situ); 1 more
- ppp1r14ba (protein phosphatase 1, regulatory (inhibitor) subunit 14Ba): (Segmentation:26+ somites, RNA in situ); (Segmentation:20-25 somites, RNA in situ); 1 more
- lrrc23: (Segmentation:20-25 somites, RNA in situ); (Pharyngula:Prim-5, RNA in situ) PMID:29475374; 2 more
- pik3r3b: (Segmentation:26+ somites, RNA in situ); (Segmentation:20-25 somites, RNA in situ); 1 more
- meis2a: (Pharyngula:Prim-5, RNA in situ) PMID:20108322
- cnrip1a (cannabinoid receptor interacting protein 1a): (Segmentation:20-25 somites, RNA in situ); (Pharyngula:Prim-5, RNA in situ); 1 more
- foxn4: (Segmentation:26+ somites, RNA in situ) PMID:15464224; (Pharyngula:Prim-5, RNA in situ) PMID:15464224
- nfatc1: (Pharyngula:Prim-5, RNA in situ) PMID:22119054; (Pharyngula:Prim-5, RNA in situ) PMID:32628938; 1 more
- camk2g1: (Segmentation:20-25 somites, RNA in situ); (Pharyngula:Prim-5, RNA in situ); 1 more
- pard3ba: (Segmentation:26+ somites, RNA in situ); (Segmentation:20-25 somites, RNA in situ); 1 more
- cep83: (Pharyngula:Prim-5, RNA in situ) PMID:23530209
- dpysl5a: (Pharyngula:Prim-5, RNA in situ) PMID:15922676
- ivns1abpa (influenza virus NS1A binding protein a): (Pharyngula:Prim-5, RNA in situ); (Segmentation:20-25 somites, RNA in situ); 1 more
- sfrp1a: (Pharyngula:Prim-5, RNA in situ) PMID:16545988
- bcl2l10: (Segmentation:14-19 somites, RNA in situ); (Segmentation:26+ somites, RNA in situ); 2 more
- stk38l: (Pharyngula:Prim-5, RNA in situ); (Segmentation:20-25 somites, RNA in situ); 1 more
- ildr1b (immunoglobulin like domain containing receptor 1b): (Pharyngula:Prim-5, RNA in situ) PMID:21255762
- atp1a3b: (Pharyngula:Prim-5, RNA in situ); (Segmentation:20-25 somites, RNA in situ); 2 more
- kif15: (Segmentation:20-25 somites, RNA in situ); (Segmentation:26+ somites, RNA in situ); 1 more
- meis1a: (Segmentation:20-25 somites, RNA in situ); (Pharyngula:Prim-5, RNA in situ); 2 more
- cd99l2: (Segmentation:20-25 somites, RNA in situ); (Pharyngula:Prim-5, RNA in situ); 1 more
- neurod1: (Pharyngula:Prim-5, RNA in situ) PMID:38378191
- six1b: (Segmentation:14-19 somites, RNA in situ) PMID:17035528; (Pharyngula:Prim-5, RNA in situ) PMID:23444384; 2 more
- tbx2b: (Pharyngula:Prim-5, RNA in situ) PMID:31488564
- jun: (Segmentation:20-25 somites, RNA in situ); (Pharyngula:Prim-5, RNA in situ); 1 more
- dlc: (Segmentation:14-19 somites, RNA in situ)
- slc12a7b (solute carrier family 12 member 7b): (Segmentation:14-19 somites, RNA in situ); (Segmentation:20-25 somites, RNA in situ); 2 more
- elmo1: (Segmentation:20-25 somites, RNA in situ); (Segmentation:26+ somites, RNA in situ); 1 more
- r3hdm1: (Segmentation:20-25 somites, RNA in situ); (Segmentation:26+ somites, RNA in situ); 1 more
- rfx2: (Segmentation:20-25 somites, RNA in situ); (Segmentation:26+ somites, RNA in situ); 1 more
- pawr: (Pharyngula:Prim-5, RNA in situ); (Segmentation:26+ somites, RNA in situ); 1 more
- eps8a: (Segmentation:26+ somites, RNA in situ); (Segmentation:20-25 somites, RNA in situ); 2 more
- dhdh.1: (Pharyngula:Prim-5, RNA in situ); (Segmentation:26+ somites, RNA in situ); 1 more
- pdcd6ip: (Pharyngula:Prim-5, RNA in situ); (Segmentation:20-25 somites, RNA in situ); 1 more
- gsnb: (Segmentation:26+ somites, RNA in situ); (Pharyngula:Prim-5, RNA in situ); 1 more
- pdcl: (Pharyngula:Prim-5, RNA in situ); (Segmentation:20-25 somites, RNA in situ); 1 more
- zgc:174888: (Segmentation:26+ somites, RNA in situ); (Pharyngula:Prim-5, RNA in situ); 1 more
- cldne: (Segmentation:20-25 somites, RNA in situ); (Segmentation:26+ somites, RNA in situ); 2 more
- camk4: (Segmentation:20-25 somites, RNA in situ); (Pharyngula:Prim-5, RNA in situ); 1 more
- nbeaa: (Segmentation:26+ somites, RNA in situ); (Segmentation:20-25 somites, RNA in situ); 1 more
- capslb: (Segmentation:14-19 somites, RNA in situ); (Segmentation:26+ somites, RNA in situ); 2 more
- dnah9: (Segmentation:26+ somites, RNA in situ); (Segmentation:20-25 somites, RNA in situ); 1 more
- casp20: (Pharyngula:Prim-5, RNA in situ) PMID:29791492
- camk1gb: (Segmentation:20-25 somites, RNA in situ); (Segmentation:26+ somites, RNA in situ); 1 more
- agbl5: (Pharyngula:Prim-5, RNA in situ) PMID:24022483
- rnf114: (Segmentation:20-25 somites, RNA in situ); (Pharyngula:Prim-5, RNA in situ); 1 more
- zgc:92313: (Segmentation:26+ somites, RNA in situ); (Segmentation:14-19 somites, RNA in situ); 2 more
- cldn3c: (Segmentation:14-19 somites, RNA in situ); (Segmentation:26+ somites, RNA in situ); 2 more
- tshz2: (Pharyngula:Prim-5, RNA in situ) PMID:20108322
- spock1 (SPARC (osteonectin), cwcv and kazal like domains proteoglycan 1): (Segmentation:26+ somites, RNA in situ); (Segmentation:20-25 somites, RNA in situ); 1 more
- s1pr2 (sphingosine-1-phosphate receptor 2): (Segmentation:20-25 somites, RNA in situ); (Segmentation:26+ somites, RNA in situ); 1 more
- arrdc1a: (Segmentation:14-19 somites, RNA in situ); (Pharyngula:Prim-5, RNA in situ); 2 more
- rtn3: (Segmentation:26+ somites, RNA in situ); (Segmentation:20-25 somites, RNA in situ); 1 more
- dusp14: (Pharyngula:Prim-5, RNA in situ); (Segmentation:26+ somites, RNA in situ); 1 more
- hddc3: (Segmentation:20-25 somites, RNA in situ); (Pharyngula:Prim-5, RNA in situ); 1 more
- mns1 (meiosis-specific nuclear structural 1): (Segmentation:26+ somites, RNA in situ); (Segmentation:20-25 somites, RNA in situ); 2 more
- tcf12: (Segmentation:14-19 somites, RNA in situ)
- sb:cb1018: (Segmentation:20-25 somites, RNA in situ); (Pharyngula:Prim-5, RNA in situ); 1 more
- fxyd3: (Pharyngula:Prim-5, RNA in situ); (Segmentation:20-25 somites, RNA in situ); 1 more
- dbx1b: (Pharyngula:Prim-5, RNA in situ) PMID:25212830
- kcnt1a: (Pharyngula:Prim-5, RNA in situ) PMID:33728688
- zgc:101731: (Segmentation:26+ somites, RNA in situ); (Segmentation:20-25 somites, RNA in situ); 1 more
- nrsn1: (Segmentation:20-25 somites, RNA in situ); (Segmentation:26+ somites, RNA in situ); 1 more
- vwa5a: (Segmentation:20-25 somites, RNA in situ); (Pharyngula:Prim-5, RNA in situ); 1 more
- lin7a: (Pharyngula:Prim-5, RNA in situ); (Segmentation:20-25 somites, RNA in situ); 1 more
- mical2b: (Pharyngula:Prim-5, RNA in situ); (Segmentation:20-25 somites, RNA in situ); 1 more
- emx2: (Pharyngula:Prim-5, RNA in situ); (Segmentation:14-19 somites, RNA in situ); 2 more
- dlg1a: (Segmentation:26+ somites, immunohistochemistry) PMID:15660367
- ap2m1a: (Segmentation:20-25 somites, RNA in situ); (Pharyngula:Prim-5, RNA in situ); 1 more
- insm1a (INSM transcriptional repressor 1a): (Pharyngula:Prim-5, RNA in situ) PMID:16487754
- cacnb1: (Segmentation:20-25 somites, RNA in situ); (Pharyngula:Prim-5, RNA in situ) PMID:16368137; 3 more
- aplp1: (Pharyngula:Prim-5, RNA in situ) PMID:34958801
- calm1a (calmodulin 1a): (Segmentation:20-25 somites, RNA in situ); (Segmentation:26+ somites, RNA in situ); 1 more
- tshz3b: (Segmentation:20-25 somites, RNA in situ) PMID:20108322; (Pharyngula:Prim-5, RNA in situ) PMID:20108322
- sult6b1: (Segmentation:26+ somites, RNA in situ); (Segmentation:20-25 somites, RNA in situ); 1 more
- cobl: (Pharyngula:Prim-5, RNA in situ) PMID:21129373
- inka1a: (Segmentation:26+ somites, RNA in situ); (Segmentation:20-25 somites, RNA in situ); 2 more
- fmo5: (Pharyngula:Prim-5, RNA in situ); (Segmentation:20-25 somites, RNA in situ); 1 more
- gadd45ba: (Segmentation:26+ somites, RNA in situ); (Pharyngula:Prim-5, RNA in situ); 2 more
- atp6v1b2a: (Segmentation:14-19 somites, RNA in situ); (Segmentation:20-25 somites, RNA in situ); 2 more
- bmp5: (Pharyngula:Prim-5, RNA in situ) PMID:27790787
- sp8a: (Segmentation:20-25 somites, RNA in situ); (Segmentation:14-19 somites, RNA in situ); 3 more
- trpc4b: (Pharyngula:Prim-5, RNA in situ) PMID:24038627
- esrp1: (Segmentation:20-25 somites, RNA in situ) PMID:29180615; (Pharyngula:Prim-5, RNA in situ) PMID:29180615
- zbtb10 (zinc finger and BTB domain containing 10): (Segmentation:20-25 somites, RNA in situ); (Segmentation:26+ somites, RNA in situ); 2 more
- sb:cb492: (Segmentation:26+ somites, RNA in situ); (Segmentation:20-25 somites, RNA in situ); 1 more
- calr: (Pharyngula:Prim-5, RNA in situ); (Segmentation:26+ somites, RNA in situ); 1 more
- tob1a: (Segmentation:14-19 somites, RNA in situ)
- tuba1b: (Pharyngula:Prim-5, RNA in situ); (Segmentation:26+ somites, RNA in situ); 1 more
- gpr22a: (Pharyngula:Prim-5, RNA in situ) PMID:25335082
- abca12: (Pharyngula:Prim-5, RNA in situ) PMID:21816950
- lnx2b: (Pharyngula:Prim-5, RNA in situ)
- ranbp9: (Segmentation:14-19 somites, RNA in situ)
- robo2: (Segmentation:20-25 somites, RNA in situ) PMID:15716341
- odad1: (Pharyngula:Prim-5, RNA in situ); (Segmentation:26+ somites, RNA in situ); 1 more
- grhl2b: (Pharyngula:Prim-5, RNA in situ) PMID:21610158
- mpp2b: (Segmentation:26+ somites, RNA in situ); (Segmentation:20-25 somites, RNA in situ); 1 more
- oclna: (Segmentation:20-25 somites, RNA in situ); (Pharyngula:Prim-5, RNA in situ); 2 more
- sema3d: (Pharyngula:Prim-5, RNA in situ) PMID:9915572
- tdrd7b: (Segmentation:20-25 somites, RNA in situ); (Pharyngula:Prim-5, RNA in situ); 1 more
- pitpnc1b: (Segmentation:20-25 somites, RNA in situ); (Pharyngula:Prim-5, RNA in situ); 1 more
- pank1b: (Segmentation:26+ somites, RNA in situ); (Pharyngula:Prim-5, RNA in situ); 1 more
- kcnma1b: (Pharyngula:Prim-5, RNA in situ) PMID:33728688
- eno1a (enolase 1a, (alpha)): (Segmentation:26+ somites, RNA in situ); (Segmentation:20-25 somites, RNA in situ); 1 more
- dlg3 (discs large MAGUK scaffold protein 3): (Segmentation:20-25 somites, RNA in situ); (Pharyngula:Prim-5, RNA in situ); 1 more
- f11r.1: (Segmentation:20-25 somites, RNA in situ); (Segmentation:14-19 somites, RNA in situ); 2 more
- nme5: (Segmentation:26+ somites, RNA in situ); (Segmentation:20-25 somites, RNA in situ); 1 more
- slc71a1-2: (Pharyngula:Prim-5, RNA in situ) PMID:36124551; (Segmentation:14-19 somites, RNA in situ) PMID:36124551
- casz1: (Segmentation:20-25 somites, RNA in situ); (Segmentation:26+ somites, RNA in situ); 1 more
- ribc2: (Segmentation:20-25 somites, RNA in situ); (Segmentation:26+ somites, RNA in situ); 1 more
- ccnd1 (cyclin D1): (Segmentation:20-25 somites, RNA in situ); (Segmentation:26+ somites, RNA in situ); 1 more
- jupa: (Pharyngula:Prim-5, RNA in situ); (Segmentation:20-25 somites, RNA in situ); 1 more
- hmcn2: (Pharyngula:Prim-5, RNA in situ); (Segmentation:26+ somites, RNA in situ); 1 more
- sox10: (Pharyngula:Prim-5, RNA in situ) PMID:29263200
- acsl1b: (Segmentation:26+ somites, RNA in situ); (Pharyngula:Prim-5, RNA in situ); 1 more
- bcl2l1: (Segmentation:14-19 somites, RNA in situ)
- calm2a: (Pharyngula:Prim-5, RNA in situ); (Segmentation:26+ somites, RNA in situ); 2 more
- rnf185 (ring finger protein 185): (Segmentation:26+ somites, RNA in situ); (Segmentation:20-25 somites, RNA in situ); 1 more
- exoc6: (Segmentation:14-19 somites, RNA in situ)
- tmem184a: (Pharyngula:Prim-5, RNA in situ); (Segmentation:20-25 somites, RNA in situ); 1 more
- ndel1a: (Segmentation:20-25 somites, RNA in situ); (Pharyngula:Prim-5, RNA in situ); 1 more
- gsna (gelsolin a): (Pharyngula:Prim-5, RNA in situ); (Segmentation:26+ somites, RNA in situ); 1 more
- insm1b: (Segmentation:14-19 somites, RNA in situ) PMID:21965609; (Pharyngula:Prim-5, RNA in situ) PMID:16487754
- rtn1a: (Pharyngula:Prim-5, RNA in situ); (Segmentation:26+ somites, RNA in situ); 1 more
- sb:cb11: (Segmentation:26+ somites, RNA in situ); (Segmentation:20-25 somites, RNA in situ); 1 more
- echdc2: (Segmentation:20-25 somites, RNA in situ); (Pharyngula:Prim-5, RNA in situ); 1 more
- sb:cb887: (Segmentation:20-25 somites, RNA in situ); (Segmentation:26+ somites, RNA in situ); 1 more
- cyp3c1: (Pharyngula:Prim-5, RNA in situ); (Segmentation:20-25 somites, RNA in situ); 1 more
- tbr1a: (Segmentation:20-25 somites, RNA in situ); (Pharyngula:Prim-5, RNA in situ); 1 more
- mir200b: (Pharyngula:Prim-5, RNA in situ) PMID:21288128
- sox21a: (Segmentation:14-19 somites, RNA in situ); (Segmentation:20-25 somites, RNA in situ); 3 more
- rtn4rl1b: (Pharyngula:Prim-5, RNA in situ); (Segmentation:26+ somites, RNA in situ); 1 more
- dlg2: (Segmentation:26+ somites, immunohistochemistry) PMID:15660367
- ankrd45: (Segmentation:14-19 somites, RNA in situ)
- itgb6 (integrin subunit beta 6): (Segmentation:26+ somites, RNA in situ); (Segmentation:20-25 somites, RNA in situ); 1 more
- spint1a (serine peptidase inhibitor, Kunitz type 1 a): (Pharyngula:Prim-5, RNA in situ); (Segmentation:26+ somites, RNA in situ); 1 more
- sb:cb247: (Segmentation:14-19 somites, RNA in situ)
- gdf10a: (Pharyngula:Prim-5, RNA in situ); (Segmentation:26+ somites, RNA in situ); 2 more
- chodl: (Segmentation:20-25 somites, RNA in situ); (Segmentation:26+ somites, RNA in situ); 1 more
- mpzl2b: (Segmentation:20-25 somites, RNA in situ); (Segmentation:26+ somites, RNA in situ); 1 more
- clstn1: (Segmentation:20-25 somites, RNA in situ); (Pharyngula:Prim-5, RNA in situ); 1 more
- prdm13: (Pharyngula:Prim-5, RNA in situ) PMID:18231586
- cnga2b: (Pharyngula:Prim-5, RNA in situ) PMID:8562087
- cdkl1: (Pharyngula:Prim-5, RNA in situ) PMID:41056017
- cldn7b: (Segmentation:26+ somites, RNA in situ); (Segmentation:20-25 somites, RNA in situ); 2 more
- casp3a: (Pharyngula:Prim-5, RNA in situ) PMID:29791492; (Pharyngula:Prim-5, RNA in situ); 3 more
- galnt18b: (Pharyngula:Prim-5, RNA in situ) PMID:25026003
- map9: (Pharyngula:Prim-5, RNA in situ); (Segmentation:20-25 somites, RNA in situ); 1 more
- pxylp1: (Segmentation:26+ somites, RNA in situ); (Segmentation:20-25 somites, RNA in situ); 1 more
- lsr: (Segmentation:20-25 somites, RNA in situ); (Pharyngula:Prim-5, RNA in situ); 2 more
- si:ch211-170d8.2: (Segmentation:20-25 somites, RNA in situ); (Pharyngula:Prim-5, RNA in situ); 1 more
- rtca: (Segmentation:26+ somites, RNA in situ); (Pharyngula:Prim-5, RNA in situ); 2 more
- evlb: (Segmentation:20-25 somites, RNA in situ); (Segmentation:26+ somites, RNA in situ); 2 more
- klf7b: (Pharyngula:Prim-5, RNA in situ); (Segmentation:26+ somites, RNA in situ); 1 more
- arhgef7b (Rho guanine nucleotide exchange factor 7b): (Pharyngula:Prim-5, RNA in situ); (Segmentation:20-25 somites, RNA in situ); 2 more
- nr2e1: (Segmentation:20-25 somites, RNA in situ) PMID:17127102; (Pharyngula:Prim-5, RNA in situ) PMID:17127102
- linc-srd5a2a: (Pharyngula:Prim-5, RNA in situ) PMID:22196729
- eya3: (Pharyngula:Prim-5, RNA in situ) PMID:19102749
- zgc:77225: (Segmentation:26+ somites, RNA in situ); (Segmentation:20-25 somites, RNA in situ); 1 more
- cyb5d1: (Segmentation:20-25 somites, RNA in situ); (Segmentation:26+ somites, RNA in situ); 2 more
- cntn1a: (Segmentation:26+ somites, RNA in situ); (Pharyngula:Prim-5, RNA in situ); 1 more
- fgf10a: (Segmentation:14-19 somites, RNA in situ)
- eya2: (Segmentation:14-19 somites, RNA in situ); (Segmentation:26+ somites, RNA in situ); 2 more
- foxj1b: (Pharyngula:Prim-5, RNA in situ) PMID:18956329; (Pharyngula:Prim-5, RNA in situ) PMID:19284996; 2 more
- cntn4: (Pharyngula:Prim-5, RNA in situ) PMID:34958801
- otx1: (Segmentation:20-25 somites, RNA in situ); (Segmentation:26+ somites, RNA in situ); 2 more
- im:7144838: (Segmentation:14-19 somites, RNA in situ)
- foxg1a: (Segmentation:14-19 somites, RNA in situ) PMID:18480279
- adgb: (Segmentation:20-25 somites, RNA in situ); (Pharyngula:Prim-5, RNA in situ); 1 more
- hey2: (Segmentation:14-19 somites, RNA in situ); (Segmentation:20-25 somites, RNA in situ); 2 more
- naalad2: (Segmentation:20-25 somites, RNA in situ); (Pharyngula:Prim-5, RNA in situ); 1 more
- ezrb: (Pharyngula:Prim-5, RNA in situ); (Segmentation:26+ somites, RNA in situ); 1 more
- lama5: (Pharyngula:Prim-5, RNA in situ); (Segmentation:20-25 somites, RNA in situ); 1 more
- gmnc: (Segmentation:14-19 somites, RNA in situ) PMID:26778655
- impdh1a: (Segmentation:26+ somites, RNA in situ); (Pharyngula:Prim-5, RNA in situ); 1 more
- gnao1b: (Segmentation:20-25 somites, RNA in situ); (Segmentation:26+ somites, RNA in situ); 1 more
- emilin1a: (Pharyngula:Prim-5, RNA in situ) PMID:18095348
- rnf128a: (Segmentation:20-25 somites, RNA in situ); (Pharyngula:Prim-5, RNA in situ); 1 more
- gjb3: (Segmentation:14-19 somites, RNA in situ); (Pharyngula:Prim-5, RNA in situ); 2 more
- zgc:100829: (Segmentation:14-19 somites, RNA in situ); (Segmentation:20-25 somites, RNA in situ); 2 more
- uncx: (Segmentation:14-19 somites, RNA in situ) PMID:31193955
- eya1: (Segmentation:14-19 somites, RNA in situ) PMID:12070088; (Segmentation:14-19 somites, RNA in situ) PMID:16458879; 3 more
- gsdmeb: (Segmentation:26+ somites, RNA in situ) PMID:14736743
- tcea2: (Segmentation:20-25 somites, RNA in situ); (Pharyngula:Prim-5, RNA in situ); 1 more
- kcnip1b (potassium voltage-gated channel interacting protein 1b): (Pharyngula:Prim-5, RNA in situ); (Segmentation:26+ somites, RNA in situ); 1 more
- soul2: (Segmentation:26+ somites, RNA in situ); (Segmentation:20-25 somites, RNA in situ); 1 more
- gpa33a: (Segmentation:26+ somites, RNA in situ); (Pharyngula:Prim-5, RNA in situ); 1 more
- kif5aa: (Segmentation:26+ somites, RNA in situ); (Segmentation:20-25 somites, RNA in situ); 1 more
- dmrt3a: (Segmentation:26+ somites, RNA in situ); (Pharyngula:Prim-5, RNA in situ); 3 more
- cacnb2a: (Pharyngula:Prim-5, RNA in situ) PMID:19035348
- sema6a: (Pharyngula:Prim-5, RNA in situ) PMID:22330030
- rln1: (Pharyngula:Prim-5, RNA in situ) PMID:22671140
- ildr1a: (Segmentation:26+ somites, RNA in situ); (Pharyngula:Prim-5, RNA in situ); 2 more
- uncx4.1: (Segmentation:14-19 somites, RNA in situ) PMID:31193955; (Pharyngula:Prim-5, RNA in situ) PMID:31193955
- thbs3a: (Segmentation:14-19 somites, RNA in situ)
- grhl1: (Segmentation:20-25 somites, RNA in situ) PMID:19757382; (Pharyngula:Prim-5, RNA in situ) PMID:25896282
- rassf7b: (Pharyngula:Prim-5, RNA in situ); (Segmentation:14-19 somites, RNA in situ); 2 more
- ptprn2l: (Segmentation:20-25 somites, RNA in situ); (Pharyngula:Prim-5, RNA in situ); 1 more
- cebp1: (Segmentation:20-25 somites, RNA in situ); (Segmentation:26+ somites, RNA in situ); 2 more
- neurod4: (Segmentation:26+ somites, RNA in situ); (Segmentation:20-25 somites, RNA in situ); 2 more
- spock3: (Segmentation:26+ somites, RNA in situ); (Segmentation:20-25 somites, RNA in situ); 1 more
- opcml: (Segmentation:20-25 somites, RNA in situ); (Segmentation:26+ somites, RNA in situ); 2 more
- ptmab: (Pharyngula:Prim-5, RNA in situ) PMID:18351673; (Segmentation:20-25 somites, RNA in situ) PMID:18351673
- fbxo25: (Segmentation:26+ somites, RNA in situ); (Pharyngula:Prim-5, RNA in situ); 1 more
- dpf1: (Segmentation:20-25 somites, RNA in situ); (Segmentation:26+ somites, RNA in situ); 1 more
- arhgef2a: (Segmentation:14-19 somites, RNA in situ)
- cyria (CYFIP related Rac1 interactor A): (Pharyngula:Prim-5, RNA in situ); (Segmentation:26+ somites, RNA in situ); 1 more
- agtpbp1: (Pharyngula:Prim-5, RNA in situ) PMID:24022483
- stxbp2: (Segmentation:26+ somites, RNA in situ); (Segmentation:20-25 somites, RNA in situ); 1 more
- tmem86a: (Segmentation:14-19 somites, RNA in situ)
- mlf1: (Segmentation:20-25 somites, RNA in situ); (Pharyngula:Prim-5, RNA in situ); 1 more
- e2f5: (Pharyngula:Prim-5, RNA in situ) PMID:32196499; (Segmentation:10-13 somites, RNA in situ) PMID:32196499
- cadm1b: (Segmentation:26+ somites, RNA in situ); (Pharyngula:Prim-5, RNA in situ); 1 more
- creb3l3l: (Segmentation:20-25 somites, RNA in situ); (Pharyngula:Prim-5, RNA in situ); 1 more
- krt18b: (Segmentation:26+ somites, RNA in situ); (Segmentation:20-25 somites, RNA in situ); 3 more
- cdh1: (Segmentation:26+ somites, RNA in situ); (Segmentation:20-25 somites, RNA in situ); 1 more
- zgc:91850: (Segmentation:26+ somites, RNA in situ); (Segmentation:20-25 somites, RNA in situ); 1 more
- ndfip1: (Pharyngula:Prim-5, RNA in situ); (Segmentation:26+ somites, RNA in situ); 1 more
- gabra1: (Pharyngula:Prim-5, RNA in situ) PMID:29702678
- pax2a: (Pharyngula:Prim-5, RNA in situ) PMID:17393485
- kdm5bb: (Segmentation:20-25 somites, RNA in situ); (Pharyngula:Prim-5, RNA in situ); 1 more
- ccdc85al: (Pharyngula:Prim-5, RNA in situ); (Segmentation:26+ somites, RNA in situ); 1 more

Structure: olfactory placode
Neurogenic placode that gives rise to the olfactory neurons that which convey odor information to the CNS.
Identifier: ZFA:0000048
Synonyms: olfactory placodes
Parent terms: is a neurogenic placode; part of olfactory system
Child terms with annotated genes: primitive olfactory epithelium (28)
